Organism: Homo sapiens
Source: Probes & Drugs

Targets (11):
- MAP3K1 (mitogen-activated protein kinase kinase kinase 1): inhibitor; biochemical pActivity 5.83
- ACAD11 (acyl-CoA dehydrogenase family member 11): inhibitor; biochemical pActivity 6.12
- RAB5C (RAB5C, member RAS oncogene family): inhibitor; biochemical pActivity 5.84
- MAP4K5 (mitogen-activated protein kinase kinase kinase kinase 5): inhibitor; biochemical pActivity 6.94
- PLK1 (polo like kinase 1): inhibitor; biochemical pActivity 7.22; cellular pActivity 7.96
- CDC42 (cell division cycle 42): inhibitor; biochemical pActivity 5.81
- SLK (STE20 like kinase): inhibitor; biochemical pActivity 6.58
- STK10 (serine/threonine kinase 10): inhibitor; biochemical pActivity 6.96
- MAP2K5 (mitogen-activated protein kinase kinase 5): inhibitor; biochemical pActivity 6.34
- ADK (adenosine kinase): inhibitor; biochemical pActivity 6.06
- BMP2K (BMP2 inducible kinase): inhibitor; biochemical pActivity 5.84

Compound: GSK312948A
